Set: Disease Models, Animal
Species: Homo sapiens
Database: Harmonizome dataset HuGE Navigator Gene-Phenotype Associations
Set type: phenotype
Association: gene-phenotype associations by automated GWAS curation
Measurement: genetic association by text-mining

Genes (245):
CHRM2, CRHR1, CCKAR, GRIN1, GAD2, FRAS1, ARRB2, BDNF, NGF, HTR2B, ADH1B, KDR, GRM1, GABRB3, ADCY7, KLF6, IFRD1, RARA, OPRL1, SLC1A3, NTF4, SLC6A3, HTR2C, PARL, DRD5,
NPY1R, SELP, SLC1A1, SELE, MYH9, SLC18A2, PIK3CA, GREM1, ALDH2, SLC6A15, ADH7, GAL, CHRNA4, IL22, APOE, DRD4, PTPRA, FGF2, GABRA2, IL6, CARTPT, PTEN, SNTA1, AVPR1B, CAT,
RSPO3, CRHR2, INHA, HTR1B, ADH4, STRN, MPDZ, GALNT3, HTR2A, OXT, IL4R, TNF, FAAH, ADA, COMT, GABRB1, GABRG2, GABRQ, GPHN, CHRM4, SOX4, GABRG3, PRICKLE1, SLC6A4, CNR1,
TGFB2, OPRM1, PNOC, DRD1, RORB, MAPK3, ALDH1A1, CSNK1E, CREB1, CHRM1, ID3, MIF, ENTPD1, INHBB, HTR3B, AVPR1A, ADRA2C, TGFA, CHRM5, BCL3, GABRA6, HTR3A, MTHFD1, HFE, GABRA4,
CCK, TGM1, LTA4H, CHD7, SLC29A1, FOSL2, SERPINE1, CHRNB2, KRAS, DIO2, OPRK1, SLC6A13, CHRM3, GABRD, ADRB2, CRH, GPC1, NPY5R, GABRA3, CDKN2A, GSTT1, CDK5R1, DNMT3A, ADRA2A, MAPK1,
HLA-DRB1, ITGA8, NOD2, NPY2R, NR3C1, NTRK1, NTSR2, NTSR1, SLC2A3, INHBE, ADH5, HTR1A, ADRA1A, NECTIN1, GRIN2C, MAPK14, CUBN, C9, ADH1A, MAOA, TP73, NGFR, CRHBP, KDM1A, MSX1,
NTRK3, DRD3, FREM1, GABRE, SLC1A6, CLCN7, TREM2, CCKBR, OPRD1, CACNA1C, SLC11A1, GRIK1, KCNS1, PRKCE, INHBA, PEMT, GAD1, GSTM1, TNFRSF10A, MTHFR, GSK3B, NTF3, SCN1A, TGFBR1, TH,
NPY, GLRA1, TSHZ3, GRIN2B, SHMT1, FLT1, FBXO11, FEV, TPH1, DRD2, TBXT, PPP1R1B, ADH6, FOS, INHBC, GRIP1, GRIN2A, SLC6A7, PDGFRB, ADRA2B, HCRT, ZC3H11B, SLC6A2, LEP, IBSP,
APOL1, ABO, CYP2E1, DBI, FUT2, MAOB, GART, CLOCK, DAOA, ACE, CMYA5, VEGFA, FREM2, TPH2, HP, JUN, CNTFR, DDC, SLC32A1, SLC6A11, LTBP3, CNTF, TAC1, VASH1, GABRB2,
GLRA2, CXCL8, IL10, PENK, TSHZ2, PDYN, DLK1, POMC, DBH, GLRB, NTRK2, SELL, EPHX1, FGF10, SMAD4, LASP1, TGFB3, FOSL1, RORA, ADH1C
